Organism: Rattus norvegicus
Source: Gene Ontology annotations
Aspect: molecular function
Evidence codes: IBA biological aspect of ancestor; IDA direct assay; IEA electronic annotation; ISO sequence orthology; ISS sequence or structural similarity

Genes annotated directly (5):
- Adprm: enables, IDA PMID:18352857; IBA; IEA; ISO
- Nudt14 (nudix hydrolase 14): enables, IEA; ISO
- Nudt5 (nudix hydrolase 5): enables, IEA; ISS; IBA; ISO
- Nudt6 (nudix hydrolase 6): enables, IBA
- Nudt9 (nudix hydrolase 9): enables, IEA; ISS; IBA; ISO

Shown not to apply (1):
- Trpm2 (transient receptor potential cation channel, subfamily M, member 2): enables, ISS; ISO

GO term: ADP-ribose diphosphatase activity
Catalysis of the reaction: ADP-ribose + H2O = AMP + D-ribose 5-phosphate.
Identifier: GO:0047631
Synonyms: adenosine diphosphoribose pyrophosphatase activity; ADPR-PPase activity
Parent terms: is a pyrophosphatase activity
